Organism: Homo sapiens
Source: Harmonizome dataset TargetScan Predicted Nonconserved microRNA Targets
Set type: microRNA
Association: target gene-microRNA associations predicted using nonconserved miRNA seed sequences
Measurement: association by computational motif search

Genes (259):
ZNF232, H2BC5, CERCAM, MISP, LARP4, ZFP1, GSTA4, OR4A5, GPR82, KCNJ6, BAALC, EVA1C, ITIH6, UPP2, RCN1, IQCH, MAP7D2, RIPOR2, DENND2C, HCP5, LCE3C, SORD, NEDD8, C8orf82, DDX18,
RHOT2, MYOM3, MYCBP, PRKD2, WDR43, SYNCRIP, MKRN1, FSTL1, ZNF711, NEK5, GPI, MYO19, CD200, ENHO, C1QL3, TK1, IFITM10, ATP2B1, UBE3B, ICOSLG, OGN, ELF2, HSPA5, LY6E, CDKN2B,
SERPINF2, LCE1A, PAQR9, GTF3C5, MRRF, EPS8L3, HPS4, CDON, SACK1F, TBC1D14, HMGN5, CD4, KRT71, FSTL3, ADGRE1, APRT, IL2RB, FAM110C, LMCD1, GDPD5, EPHX3, SERPINA6, F8, LYNX1, MPIG6B,
ETNK2, LAMTOR3, C2orf68, SLC25A23, MEAF6, KSR1, ZNF787, C10orf71, UCP2, UBR2, DOCK8, B3GNT9, TNFRSF8, AHI1, SLC12A4, IGLL1, PNPLA3, CSF1R, TCAF2, KDELR1, CCDC144A, ANKRD26, MICU3, VANGL2, CHAC1,
SH3PXD2B, MAP7D1, STAC, ERN2, MTAP, APLNR, IGLL5, BOC, SULT2A1, BABAM1, CHRFAM7A, LRRC32, KLF8, MGLL, GPX6, BNIP5, ABAT, GPAT4, HLA-DMA, RASGRP1, MCC, SMYD5, NPC1L1, ILDR1, GALNT6,
CCDC88C, PLVAP, NDOR1, CDK2, ABCF1, C1QTNF2, CAPN10, KDM5A, CD83, SFT2D3, DAZAP1, LIFR, AQP5, ARTN, B3GAT1, DUSP9, LOC728392, MED14, LIF, CCNJL, REEP6, SFN, FOXD2, CHRDL1, TRIM21,
GZF1, UBA7, LCN10, PHC1, TMEM108, GRAP, CHRNB4, NEUROD4, NTRK3, NEURL1, OSGIN1, ARHGEF11, RBPMS, GPC4, PTGIR, SIN3B, SCN2A, TMEM150C, TSPYL4, GNPDA1, NDRG1, FAM168A, OVOL1, PYCR1, ADD1,
ZNF169, SHISAL1, SLC39A9, BTNL9, LARS2, CHMP1A, TEDC1, MAP3K13, NXPH2, LIMK2, CBLN3, SPRED3, CDK3, SRXN1, PNPLA5, ZNF155, RIMS3, MRTFA, GPSM3, NCAM1, ANTXR2, CYP11B1, CYP11B2, TKFC, LTN1,
BOK, GSG1, RPS6KA1, NLRP1, ZNF670, CDR2L, CACNA2D4, MTMR3, TACR2, ERLIN2, TMEM179, PRKN, RBM19, F2RL3, ZMYM2, GNB5, VSTM4, C19orf12, CHRNA7, RNF170, GATA2, AKNA, AK2, DBF4, PPP1R15B,
HNF4G, UVRAG, TPX2, LTBP1, CLIP3, DGKE, ABCG4, IL22RA2, SLC6A2, RUNX1, TFCP2L1, UMPS, TMEM212, EPOR, ITCH, PEX13, FGD6, HOXB13, PLXNB3, PDGFRA, ERBB3, TAFA1, SLC9A8, KIAA0513, POC1B-GALNT4,
JAM3, GALNT4, ESYT2, ZNF688, MAPKAP1, TTPAL, PLEKHO2, CHRNA2, DENND2D

Gene set: hsa-miR-4713-3p
Link: http://www.targetscan.org/cgi-bin/targetscan/vert_70/targetscan.cgi?mirg=hsa-miR-4713-3p
